GSK2286062A
Homo sapiens, Probes & Drugs

Targets (4):
- AURKB (aurora kinase B): biochemical pActivity 5.7
- ERBB3 (erb-b2 receptor tyrosine kinase 3): inhibitor; biochemical pActivity 5.76
- PDPK1 (3-phosphoinositide dependent protein kinase 1): biochemical pActivity 6.1
- SLC2A10 (solute carrier family 2 member 10): inhibitor; biochemical pActivity 5.95
